Cerebral astrocytoma childhood
Homo sapiens, Enrichr library Rare Diseases AutoRIF ARCHS4 Predictions

Set type: genes associated with a disease
Resource: https://amp.pharm.mssm.edu/geneshot/

Genes (200):
UBE2Z, HNRNPUL1, FLNA, WDR81, LAMP1, CYFIP1, BAX, ANAPC2, SMG5, GPR107, NCOR2, PRKCSH, DNM2, PES1, MAN2B1, TPM4, LRP1, LONP1, STRN4, TRIP10, GAA, NAGLU, NIBAN2, TMEM63B, CARM1,
PSMD3, SUPT6H, HNRNPUL2-BSCL2, MMP14, PNPLA6, ARHGEF11, ZC3H7B, KHSRP, RAVER1, SLC4A2, PTPN23, SEC61A1, GAK, INCENP, HIRA, ERF, NDST1, MYH9, SLC12A4, ARHGEF2, MAPKAP1, SPSB1, PLCB3, MINK1, TGOLN2,
TNIP1, GANAB, HDGF, FURIN, NFKB2, RRBP1, HTT, TM9SF4, ATXN7L3, RPTOR, IGF2R, CNOT1, PRRC2A, SLC39A7, LRRC59, HDLBP, TRAPPC10, UPF1, CLPTM1, AKT1S1, VCP, U2AF2, PPP6R1, PKM, TFE3,
ANKRD52, SEC16A, CCAR2, PACSIN2, ACIN1, ATXN2L, LMNA, PHRF1, SRCAP, OGFR, TICAM1, CLUH, CAPNS1, HMGXB3, PICALM, HNRNPL, MYO9B, CALR, RAD23B, POLR2A, NECTIN2, NELFB, DHX37, DOT1L, ZDHHC5,
CDC42BPB, LMNB1, CLCN7, MYO1E, SYMPK, TRRAP, MYO1C, MGAT4B, SDF4, UBR4, CHPF2, SNX9, ISY1-RAB43, MAPKAPK2, SEPTIN9, BLTP2, PLEKHM2, SZRD1, RAB35, TRIM28, SENP3, GATAD2A, LASP1, TRAF7, NOP9,
HUWE1, RAB5C, NPLOC4, HCFC1, ABCC1, EIF4G1, PLOD3, ACTN4, ARFGAP1, EIF3B, CMTR1, DCAF15, ABL1, APH1A, FAM120A, USP19, PTBP1, GTF3C1, P4HB, FLII, TLN1, TRIM25, DHX38, GRINA, INF2,
CERS2, PLXNB2, YKT6, TMEM259, SLC38A10, CTNNA1, NACC1, XAB2, TAOK2, BAG6, MAFG, SBNO2, ATP13A3, NFE2L1, REXO1, SART1, PCNX3, AP3D1, GCN1, PIEZO1, ABCD1, AKT1, WDR1, CCDC71, CENPB,
SBF1, DVL3, CHMP4B, SELENON, MLEC, SURF4, ANO6, PRPF8, INPPL1, GRN, TBC1D2B, GALNT2, MOGS, SND1, NOMO1, TNS3, SCAF1, TMEM214, KDM5C, LMNB2, TTYH3, INTS1, TRIP12, MGAT1, NUCB1
